Organism: Homo sapiens
Source: miEAA, miRTarBase mature

microRNAs (18):
- hsa-miR-16-5p
- hsa-miR-6852-5p
- hsa-miR-1915-5p
- hsa-miR-1343-3p
- hsa-miR-5193
- hsa-miR-939-3p
- hsa-miR-186-5p
- hsa-miR-378g
- hsa-miR-4674
- hsa-miR-4437
- hsa-miR-6836-3p
- hsa-miR-3152-5p
- hsa-miR-660-3p
- hsa-miR-6742-3p
- hsa-miR-615-3p
- hsa-miR-6783-3p
- hsa-miR-502-5p
- hsa-miR-6841-3p

microRNA set: PRPSAP1
